Organism: Homo sapiens
Source: Gene Ontology annotations
Aspect: biological process
Evidence codes: ISS sequence or structural similarity

Genes annotated directly (1):
- FXYD1 (FXYD domain containing ion transport regulator 1): involved in, ISS

GO term: negative regulation of protein glutathionylation
Any process that decreases the rate, frequency, or extent of protein glutathionylation. Protein glutathionylation is the protein modification process in which a glutathione molecule is added to a protein amino acid through a disulfide linkage.
Identifier: GO:0010734
Synonyms: negative regulation of protein amino acid glutathionylation
Parent terms: is a regulation of protein glutathionylation; is a negative regulation of protein modification process
Regulates: negatively regulates protein glutathionylation
